Organism: Xenopus tropicalis
Source: Gene Ontology annotations
Aspect: biological process
Evidence codes: IBA biological aspect of ancestor

Genes annotated directly: involved in, IBA (9):
- c1ql1 (complement component 1, q subcomponent-like 1)
- c1ql2 (complement C1q like 2)
- c1ql3 (complement component 1, q subcomponent-like 3)
- c1ql4 (complement component 1, q subcomponent-like 4)
- c1qtnf3 (C1q and TNF related 3)
- cbln1 (cerebellin 1 precursor)
- cbln2 (cerebellin 2 precursor)
- cbln4 (cerebellin 4 precursor)
- igsf21 (immunoglobin superfamily member 21)

GO term: trans-synaptic signaling, modulating synaptic transmission
Cell-cell signaling between presynapse and postsynapse, across the synaptic cleft, that modulates the synaptic transmission properties of the synapse.
Identifier: GO:0099550
Parent terms: is a modulation of chemical synaptic transmission; is a trans-synaptic signaling
